Gene list: PMC12594101-NIHMS2120106-supplement-1.pdf-1-SPEN_SPEN
Species: Homo sapiens
Database: Harmonizome dataset Rummagene Transcription Factor Associations 2026
Study: PMC12594101
Set type: transcription factor
Association: gene-transcription factor associations from automated text-mining of biomedical literature
Measurement: association by text-mining

Genes (22):
METTL3 GLRX5 SOD2 EBF1 METTL14 BTG2 KCMF1 PPP4C CCAR1 PPP1R8 DAD1 NFKBIA HEMK2 TIPARP NELFCD RBM15 TSC2 LRP10 SPI1 CDK6 SPEN SLC25A1
